# Nem1-Spo7 phosphatase complex

Organism: Drosophila melanogaster
Source: Gene Ontology annotations
Aspect: cellular component
Evidence codes: IBA biological aspect of ancestor; IEA electronic annotation; ISS sequence or structural similarity

A protein serine/threonine phosphatase complex that is involved in nuclear envelope organization, and contains proteins known in budding yeast as Nem1p and Spo7p.

Genes annotated directly (3):
- Cnep1r2 (CTD nuclear envelope phosphatase 1 regulatory subunit 2): part of, IEA; ISS; IBA
- Cnep1r1 (CTD nuclear envelope phosphatase 1 regulatory subunit 1): part of, IEA; IBA
- Dd (Dullard): part of, ISS

Identifier: GO:0071595
Parent terms: is a protein serine/threonine phosphatase complex; is a membrane protein complex; part of nuclear outer membrane-endoplasmic reticulum membrane network
